# negative regulation of presynapse assembly (GO:1905607)

Organism: Mus musculus
Source: miEAA, GO Annotations indirect mature

microRNAs (4):
- mmu-miR-3473a
- mmu-miR-185-5p
- mmu-miR-741-3p
- mmu-miR-882
